GO term: pyrimidine nucleoside metabolic process
Species: Xenopus tropicalis
Database: Gene Ontology annotations
Description: The chemical reactions and pathways involving any pyrimidine nucleoside, one of a family of organic molecules consisting of a pyrimidine base covalently bonded to ribose (a ribonucleoside) or deoxyribose (a deoxyribonucleoside).
Identifier: GO:0006213
Synonyms: pyrimidine nucleoside metabolism
Parent terms: is a nucleoside metabolic process; is a pyrimidine-containing compound metabolic process
Child terms with annotated genes: pyrimidine deoxyribonucleoside metabolic process (1); pyrimidine ribonucleoside metabolic process (3); pyrimidine nucleoside biosynthetic process (1); pyrimidine nucleoside catabolic process (3)
Aspect: biological process
Evidence codes: IEA electronic annotation

Genes annotated directly (1):
- tymp (thymidine phosphorylase): acts upstream of or within, IEA

Further genes annotated to more specific terms (3):
- cda (cytidine deaminase)
- upp2 (uridine phosphorylase 2)
- upp1 (uridine phosphorylase 1)
